Organism: Homo sapiens
Source: Enrichr library PFOCR Pathways 2023
Set type: genes read from a pathway figure of a published paper
Resource: https://pfocr.wikipathways.org/

Genes (13):
- ATR (ATR checkpoint kinase)
- BRCA1 (BRCA1 DNA repair associated)
- BRIP1 (BRCA1 interacting DNA helicase 1)
- FAAP24 (FA core complex associated protein 24)
- FANCM (FA complementation group M)
- ID2 (inhibitor of DNA binding 2)
- PALB2 (partner and localizer of BRCA2)
- RAD51C (RAD51 paralog C)
- REV1 (REV1 DNA directed polymerase)
- RFWD3 (ring finger and WD repeat domain 3)
- SLX4 (SLX4 structure-specific endonuclease subunit)
- USP1 (ubiquitin specific peptidase 1)
- XRCC2 (X-ray repair cross complementing 2)

Set: PMC7767525 F1
Study: PMC7767525
